Organism: Homo sapiens
Source: Gene Ontology annotations
Aspect: biological process
Evidence codes: IBA biological aspect of ancestor; IDA direct assay; IEA electronic annotation; ISS sequence or structural similarity

Genes annotated directly (8):
- PRKCQ (protein kinase C theta): involved in, ISS; IEA
- ADGRG1 (adhesion G protein-coupled receptor G1): involved in, IDA PMID:33097663; IEA
- SYK (spleen associated tyrosine kinase): involved in, ISS; IEA
- PRKCA (protein kinase C alpha): involved in, IDA PMID:12724315
- CELA2A (chymotrypsin like elastase 2A): involved in, IDA PMID:31358993; IBA
- VPS33B (VPS33B late endosome and lysosome associated): involved in, IEA
- LYN (LYN proto-oncogene, Src family tyrosine kinase): involved in, ISS
- CELA2B (chymotrypsin like elastase 2B): involved in, IBA

Further genes annotated to more specific terms (22):
- ADAMTS18 (ADAM metallopeptidase with thrombospondin type 1 motif 18)
- ALOX12 (arachidonate 12-lipoxygenase, 12S type)
- C1QTNF1 (C1q and TNF related 1)
- CD9 (CD9 molecule)
- CEACAM1 (CEA cell adhesion molecule 1)
- CTSG (cathepsin G)
- EMILIN2 (elastin microfibril interfacer 2)
- F11R (F11 receptor)
- GP6
- HTR2A (5-hydroxytryptamine receptor 2A)
- IL6 (interleukin 6)
- IL6R (interleukin 6 receptor)
- IL6ST (interleukin 6 cytokine family signal transducer)
- JAK2 (Janus kinase 2)
- MFSD2B (MFSD2 lysolipid transporter B, sphingolipid)
- MMRN1 (multimerin 1)
- PDPN (podoplanin)
- PRKCD (protein kinase C delta)
- PRKG1 (protein kinase cGMP-dependent 1)
- SERPINE2 (serpin family E member 2)
- SH2B3 (SH2B adaptor protein 3)
- TMX1 (thioredoxin related transmembrane protein 1)

GO term: regulation of platelet aggregation
Any process that modulates the rate, frequency or extent of platelet aggregation. Platelet aggregation is the adhesion of one platelet to one or more other platelets via adhesion molecules.
Identifier: GO:0090330
Parent terms: is a regulation of platelet activation; is a regulation of homotypic cell-cell adhesion
Regulates: regulates platelet aggregation
Child terms with annotated genes: negative regulation of platelet aggregation (10); positive regulation of platelet aggregation (12)
